Organism: Mus musculus
Source: Enrichr library MGI Mammalian Phenotype Level 4 2024
Set type: genes associated with a phenotype
Resource: http://www.informatics.jax.org/

Genes (37):
Atm, Casp8, Ctsl, Dck, Diaph1, Dicer1, Dock2, Dock8, Fas, Fbxo7, Ikzf1, Il2rb, Inpp5d, Itgb2, Jak3, Lepr, Lig4, Lmbr1l, Nckap1l, Pnp, Prkdc, Ptpn22, Ptpn6, Ptprc, Rac2,
Rasgrp1, Rel, Rorc, Stat1, Stk4, Tcf12, Themis, Tlr7, Tnfrsf9, Vav1, Xrcc5, Zap70

Set: Increased Effector Memory CD4-positive, Alpha-Beta T Cell Number MP:0010844
